# methylmalonic aciduria and homocystinuria type cblG

Organism: Danio rerio
Source: Alliance of Genome Resources disease annotations
Evidence codes: IEA electronic annotation

A methylmalonic acidemia that is characterized by megaloblastic anemia, lethargy, failure to thrive, developmental delay, intellectual deficit and seizures, has material basis in homozygous or compound heterozygous mutation in the MTR gene on chromosome 1q43 that causes an inborn error of vitamin B12 metabolism.

Associated genes (1):
- mtr (5-methyltetrahydrofolate-homocysteine methyltransferase): implicated via orthology, IEA based on MTR (Hsa)

Identifier: DOID:0050733
Parent terms: is a Methylmalonic Aciduria and Homocystinuria; is a amino acid metabolic disorder
